Gene set: Increased Susceptibility To Riboviria Infection Induced Morbidity/Mortality MP:0031024
Species: Mus musculus
Database: Enrichr library MGI Mammalian Phenotype Level 4 2024
Set type: genes associated with a phenotype
Resource: http://www.informatics.jax.org/

Genes (10):
Ifit1 Sfn Ifngr1 Prf1 Neurl3 Gsdmd Nlrp6 Ifit2 Nlrp9b Ddx60
